HuGE Navigator Gene-Phenotype Associations
Organism: Homo sapiens
Source: Harmonizome
Gene-phenotype associations extracted from published GWAS by automated text-mining

CYP19A1 (Sarcoma, Endometrial Stromal)
BRAF, EGFR, KRAS, LAPTM4B, PIK3CA (Cystadenocarcinoma, Mucinous)
TLR4 (Foot Ulcer)
WT1 (Neoplasms, Gonadal Tissue)
F5 (Purpura, Thrombocytopenic)
ACE (Meconium Aspiration Syndrome)
RET, SDHB, SDHD, VHL (Hippel-Lindau Disease)
TLR4 (Humeral Fractures)
ACVRL1, ATM, BMPR1A, ENG, SMAD4 (Telangiectasia, Hereditary Hemorrhagic)
BRSK1, ESR1, HK3 (Gastric Outlet Obstruction)
BRAF, CDKN2A, KIT, MC1R (Melanoma, Amelanotic)
AR (Child, Gifted)
COL1A1, MTHFR, SOST, VDR (Spinal Injuries)
PMP22, PRNP (Hereditary Motor and Sensory Neuropathies)
COMT, CYP2D6 (Inappropriate ADH Syndrome)
CASR, VDR (Calcium Metabolism Disorders)
IL10, IL1B, IL1RN, NOD2, TNF (Duodenal Diseases)
EGFR, HLA-DRB1, TP53 (Penile Neoplasms)
ADCY8, DPP6, FKBP5, SLC6A4, TNF (Dissociative Disorders)
ACTN2, ACTN3, VDR (Malocclusion, Angle Class II)
SLC6A4, TFAP2B (Spirituality)
COL1A1, IL10, TGFB1, TNF (Uterine Cervical Incompetence)
CIITA, CYP1A1, GSTP1, HLA-A, IRF5, TP53 (Roseolovirus Infections)
BRAF (Leukemia, Prolymphocytic)
DNASE1L2 (Parakeratosis; Abnormal formation of the keratinocytes of the epidermis characterized by persistence of nuclei, incomplete formation of keratin, and moistness and swelling of the keratinocytes. (Human Phenotype Ontology, HP_0001036))
ANO3, GNAL, THAP1, TOR1A (Dystonia Musculorum Deformans; A dystonia that affects most or all of the body. (Human Disease Ontology, DOID_0050835))
COL1A1, COL1A2 (Platybasia; A developmental malformation of the occipital bone and upper end of the cervical spine, in which the latter appears to have pushed the floor of the occipital bone upward such that there is an abnormal flattening of the skull base. (Human Phenotype Ontology, HP_0002691))
ABO, FUT2, FUT3 (Caliciviridae Infections)
AGGF1 (Klippel-Trenaunay-Weber Syndrome; A rare congenital syndrome characterized by large cutaneous hemangiomata with hypertrophy of the related bones and soft tissues. (Human Disease Ontology, DOID_2926))
HLA-DQB1, HLA-DRB1 (Suppuration)
